giant axonal neuropathy 1
Rattus norvegicus, Alliance of Genome Resources disease annotations

An axonal neuopathy that is characterized by progressive motor and sensitive peripheral, central nervous system neuropathy, with axonal loss and giant axonal swellings filled with neurofilaments, and has material basis in autosomal recessive inheritance of homozygous or compound heterozygous mutation in the gigaxonin (GAN) gene on chromosome 16q23.

Identifier: DOID:0090068
Synonyms: GAN1; giant axonal neuropathy 1 (GAN1); giant axonal neuropathy 1, autosomal recessive; giant axonal neuropathy, autosomal recessive
Parent terms: is a autosomal recessive disease; is a Giant Axonal Neuropathy
Evidence codes: IEA electronic annotation

Associated genes (1):
- Gan (gigaxonin): implicated via orthology, IEA based on GAN (Hsa), Gan (Mmu)
